Relations of Homo sapiens SHKBP1 in curated interaction databases, through Pathway Commons

SHKBP1 interacts with AAGAB (IntAct) [PMID 28877994]; AAK1 (IntAct) [PMID 28877994]; AASDHPPT (IntAct) [PMID 28877994]; ABLIM1 (IntAct) [PMID 28877994]; ACAA1 (IntAct) [PMID 28877994]; ACAT1 (IntAct) [PMID 28877994]; ACE2 (BioGRID) [PMID 37499664]; ACLY (IntAct) [PMID 28877994]; ACTC1 (IntAct) [PMID 28877994]; ACTG1 (IntAct) [PMID 28877994]; ACTL8 (IntAct) [PMID 28877994]; ACTN1 (IntAct) [PMID 28877994]; ACTN4 (IntAct) [PMID 28877994]; ACTR1A (IntAct) [PMID 28877994]; ACTR2 (IntAct) [PMID 28877994]; ACTR3 (IntAct) [PMID 28877994]; ADA (IntAct) [PMID 28877994]; ADD1 (IntAct) [PMID 28877994]; ADD3 (IntAct) [PMID 28877994]; ADRM1 (IntAct) [PMID 28877994]; AGO2 (IntAct) [PMID 28877994]; AHCY (IntAct) [PMID 28877994]; AHNAK (IntAct) [PMID 28877994]; AHSA1 (IntAct) [PMID 28877994]; AIMP1 (IntAct) [PMID 28877994].
SHKBP1 interacts with AIMP2 (IntAct) [PMID 28877994]; ALDOA (IntAct) [PMID 28877994]; ALPG (IntAct) [PMID 28877994]; ALPI (IntAct) [PMID 28877994]; ANKRD28 (IntAct/BioGRID) [PMID 24255178]; ANXA2 (IntAct) [PMID 28877994]; ANXA7 (IntAct) [PMID 28877994]; AP1B1 (IntAct) [PMID 28877994]; AP1G1 (IntAct) [PMID 28877994]; AP1M1 (IntAct) [PMID 28877994]; AP1M2 (IntAct) [PMID 28877994]; AP2A1 (IntAct) [PMID 28877994]; AP2A2 (IntAct) [PMID 28877994]; AP2B1 (IntAct) [PMID 28877994]; AP2M1 (IntAct) [PMID 28877994]; APEX1 (BioGRID) [PMID 28986522]; APOBEC3F (IntAct) [PMID 28877994]; APOE (IntAct) [PMID 28877994]; ARFGAP1 (IntAct) [PMID 28877994]; ARIH1 (IntAct/BioGRID) [PMID 27565346, 28514442, 33961781]; ARPC1A (IntAct) [PMID 28877994]; ARPC1B (IntAct) [PMID 28877994]; ARPC2 (IntAct) [PMID 28877994]; ASH2L (IntAct) [PMID 28877994]; ASPSCR1 (IntAct/BioGRID) [PMID 28514442, 33961781].
SHKBP1 interacts with ATG7 (BioGRID) [PMID 33961781]; ATP1A1 (IntAct) [PMID 28877994]; ATP1B3 (IntAct) [PMID 28877994]; ATP6AP1 (IntAct) [PMID 28877994]; ATP6V0A1 (IntAct) [PMID 28877994]; ATP6V0D1 (IntAct) [PMID 28877994]; ATP6V1A (IntAct) [PMID 28877994]; ATP6V1C1 (IntAct) [PMID 28877994]; ATXN2L (IntAct) [PMID 28877994]; ATXN7L1 (BioGRID) [PMID 33961781]; AURKA (IntAct) [PMID 28877994]; B4GALT2 (BioGRID) [PMID 33961781]; BAG2 (BioGRID) [PMID 33961781]; BAG5 (IntAct) [PMID 28877994]; BASP1 (IntAct) [PMID 28877994]; BBS7 (BioGRID) [PMID 33961781]; BIN1 (IntAct) [PMID 28877994]; BMI1 (IntAct/BioGRID) [PMID 34316702]; BMP2K (IntAct) [PMID 28877994]; BOD1L1 (IntAct) [PMID 28877994]; BST2 (IntAct) [PMID 28877994]; BTF3 (BioGRID) [PMID 33644029]; BUB3 (IntAct) [PMID 28877994]; BZW1 (IntAct) [PMID 28877994]; C10orf88 (IntAct) [PMID 28877994].
SHKBP1 interacts with C1QBP (IntAct) [PMID 28877994]; C1orf198 (IntAct) [PMID 28877994]; C1orf35 (IntAct) [PMID 28877994]; CADM1 (IntAct) [PMID 28877994]; CALCOCO1 (IntAct) [PMID 28877994]; CALCOCO2 (IntAct) [PMID 28877994]; CALD1 (IntAct) [PMID 28877994]; CALR (IntAct) [PMID 28877994]; CAPRIN1 (IntAct) [PMID 28877994]; CAPZA1 (IntAct) [PMID 28877994]; CAPZA2 (IntAct) [PMID 28877994]; CASK (IntAct) [PMID 28877994]; CCAR2 (IntAct) [PMID 28877994]; CCNG1 (BioGRID) [PMID 21988832]; CCNY (IntAct) [PMID 28877994]; CCP110 (IntAct) [PMID 35709258]; CCT3 (IntAct) [PMID 28877994]; CCT5 (IntAct) [PMID 28877994]; CCT6A (IntAct) [PMID 28877994]; CCT8 (IntAct) [PMID 28877994]; CD2AP (IntAct) [PMID 28877994]; CD55 (IntAct) [PMID 28877994]; CDC42 (BioGRID) [PMID 31871319]; CDCA3 (IntAct) [PMID 28877994]; CDH1 (IntAct) [PMID 28877994].
SHKBP1 interacts with CDRT15P3 (BioGRID) [PMID 33961781]; CEBPA (IntAct) [PMID 28877994]; CEP170 (IntAct) [PMID 35709258]; CEP97 (BioGRID) [PMID 30404837]; CFL1 (IntAct) [PMID 28877994]; CGN (IntAct) [PMID 28877994]; CHMP4B (IntAct) [PMID 28877994]; CHORDC1 (IntAct) [PMID 28877994]; CIAO1 (IntAct) [PMID 28877994]; CIAPIN1 (IntAct) [PMID 28877994]; CIB2 (BioGRID) [PMID 33961781]; CKAP4 (IntAct) [PMID 28877994]; CKB (IntAct) [PMID 28877994]; CLDND1 (IntAct) [PMID 28877994]; CLINT1 (IntAct) [PMID 28877994]; CLNS1A (IntAct) [PMID 28877994]; CLTA (IntAct) [PMID 28877994]; CLTB (IntAct) [PMID 28877994]; CLTC (IntAct) [PMID 28877994]; CLU (IntAct) [PMID 28877994]; CMAS (IntAct) [PMID 28877994]; CNN2 (IntAct) [PMID 28877994]; CNN3 (IntAct) [PMID 28877994]; CNP (IntAct) [PMID 28877994]; CNTN4 (IntAct) [PMID 28877994].
SHKBP1 interacts with CNTRL (IntAct/BioGRID) [PMID 26638075]; COBL (IntAct) [PMID 28877994]; COBLL1 (IntAct) [PMID 28877994]; COL7A1 (IntAct/HPRD) [PMID 16169070]; COPG1 (IntAct) [PMID 28877994]; COPS3 (IntAct) [PMID 28877994]; COPS4 (IntAct) [PMID 28877994]; COPS5 (IntAct/BioGRID) [PMID 21145461]; COPS6 (IntAct/BioGRID) [PMID 19615732]; CORO1B (IntAct) [PMID 28877994]; CORO1C (IntAct) [PMID 28877994]; CPEB4 (BioGRID) [PMID 29395067]; CPNE1 (IntAct) [PMID 28877994]; CPSF3 (IntAct) [PMID 28877994]; CRACD (IntAct) [PMID 28877994]; CRKL (IntAct) [PMID 28877994]; CSNK1A1 (IntAct) [PMID 28877994]; CSNK1D (IntAct) [PMID 28877994]; CSNK1G3 (IntAct) [PMID 28877994]; CSNK2A1 (IntAct) [PMID 28877994]; CTNNA1 (IntAct) [PMID 28877994]; CTNNB1 (IntAct) [PMID 28877994]; CTNND1 (IntAct) [PMID 28877994]; CTTN (IntAct) [PMID 28877994]; CUL3 (IntAct/BioGRID) [PMID 21145461, 21988832, 28963344, 32296183, 34591642, 35563538].
SHKBP1 interacts with CXADR (IntAct) [PMID 28877994]; CXXC1 (IntAct) [PMID 28877994]; D2HGDH (BioGRID) [PMID 33961781]; DAB2 (IntAct) [PMID 28877994]; DBN1 (IntAct) [PMID 28877994]; DCAF7 (IntAct) [PMID 28877994]; DCP1A (IntAct) [PMID 28877994]; DCP1B (IntAct) [PMID 28877994]; DCUN1D1 (IntAct/BioGRID) [PMID 21145461]; DCUN1D3 (IntAct) [PMID 28877994]; DDX1 (IntAct) [PMID 28877994]; DDX17 (IntAct) [PMID 28877994]; DDX20 (IntAct) [PMID 28877994]; DDX21 (IntAct) [PMID 28877994]; DDX3X (IntAct) [PMID 28877994]; DDX41 (IntAct) [PMID 28877994]; DDX42 (IntAct) [PMID 28877994]; DDX5 (IntAct) [PMID 28877994]; DDX6 (IntAct) [PMID 28877994]; DENND1A (IntAct) [PMID 28877994]; DHCR7 (IntAct) [PMID 28877994]; DHFR (BioGRID) [PMID 33961781]; DHPS (IntAct) [PMID 28877994]; DHX15 (IntAct) [PMID 28877994]; DICER1 (IntAct) [PMID 28877994].
SHKBP1 interacts with DLG1 (IntAct) [PMID 28877994]; DLST (IntAct) [PMID 28877994]; DNAJA1 (IntAct) [PMID 28877994]; DNAJA2 (IntAct/BioGRID) [PMID 28877994, 33961781]; DNAJA3 (IntAct) [PMID 28877994]; DNAJB1 (IntAct) [PMID 28877994]; DNAJB11 (IntAct) [PMID 28877994]; DNAJB12 (IntAct) [PMID 28877994]; DNAJB2 (IntAct) [PMID 28877994]; DNMBP (IntAct) [PMID 28877994]; DPP4 (IntAct) [PMID 28877994]; DRG1 (IntAct) [PMID 28877994]; DSG2 (IntAct) [PMID 28877994]; DSP (IntAct) [PMID 28877994]; DYRK2 (IntAct/BioGRID) [PMID 32707033]; EDC3 (IntAct) [PMID 28877994]; EDC4 (IntAct) [PMID 28877994]; EEF1A1 (IntAct) [PMID 28877994]; EEF1AKMT3 (BioGRID) [PMID 33961781]; EEF1D (IntAct) [PMID 28877994]; EEF1G (IntAct) [PMID 28877994]; EEF2 (IntAct) [PMID 28877994]; EGLN3 (BioGRID) [PMID 26972000]; EHD1 (IntAct) [PMID 28877994]; EIF2S1 (IntAct) [PMID 28877994].
SHKBP1 interacts with EIF3A (IntAct) [PMID 28877994]; EIF3B (IntAct) [PMID 28877994]; EIF3D (IntAct) [PMID 28877994]; EIF3G (IntAct) [PMID 28877994]; EIF3H (IntAct) [PMID 28877994]; EIF3I (IntAct) [PMID 28877994]; EIF3J (IntAct) [PMID 28877994]; EIF3M (IntAct) [PMID 28877994]; EIF4A1 (IntAct) [PMID 28877994]; EIF4A3 (IntAct) [PMID 28877994]; EIF4B (IntAct) [PMID 28877994]; EIF4ENIF1 (IntAct) [PMID 28877994]; ELAVL1 (IntAct) [PMID 28877994]; EMD (IntAct) [PMID 28877994]; EML4 (IntAct) [PMID 28877994]; EMP2 (IntAct) [PMID 28877994]; EPB41L1 (IntAct) [PMID 28877994]; EPB41L2 (IntAct) [PMID 28877994]; EPB41L5 (IntAct) [PMID 28877994]; EPCAM (IntAct) [PMID 28877994]; EPN1 (IntAct) [PMID 28877994]; EPN3 (IntAct/BioGRID) [PMID 26186194, 28514442, 28877994, 33961781]; EPRS1 (IntAct) [PMID 28877994]; EPS15 (IntAct) [PMID 28877994]; EPS15L1 (IntAct) [PMID 28877994].
SHKBP1 interacts with EPS8L2 (IntAct) [PMID 28877994]; EPSTI1 (IntAct) [PMID 28877994]; ERAL1 (IntAct) [PMID 28877994]; ERLIN1 (IntAct) [PMID 28877994]; ERLIN2 (IntAct) [PMID 28877994]; ERP44 (IntAct) [PMID 28877994]; ESR1 (IntAct/BioGRID) [PMID 31527615]; ESR2 (BioGRID) [PMID 29509190]; EXOSC7 (IntAct) [PMID 28877994]; EXOSC8 (IntAct) [PMID 28877994]; EZR (IntAct) [PMID 28877994]; F12 (BioGRID) [PMID 33961781]; FAM221A (IntAct) [PMID 28877994]; FARP1 (IntAct) [PMID 28877994]; FASN (IntAct) [PMID 28877994]; FBLIM1 (BioGRID) [PMID 33961781]; FBXO22 (IntAct) [PMID 28877994]; FCHO2 (IntAct) [PMID 28877994]; FDFT1 (IntAct) [PMID 28877994]; FEM1B (IntAct/BioGRID) [PMID 28514442, 33961781]; FGFR4 (IntAct/BioGRID) [PMID 35384245]; FH (IntAct) [PMID 28877994]; FHIP2A (IntAct) [PMID 34882091]; FHL3 (IntAct/BioGRID) [PMID 26186194, 28514442, 33961781]; FLII (IntAct) [PMID 28877994].
SHKBP1 interacts with FLNA (IntAct) [PMID 28877994]; FLOT1 (IntAct) [PMID 28877994]; FLOT2 (IntAct) [PMID 28877994]; FMNL2 (IntAct) [PMID 28877994]; FMR1 (IntAct) [PMID 28877994]; FN3K (IntAct) [PMID 28877994]; FOLR1 (IntAct) [PMID 28877994]; FUS (IntAct) [PMID 28877994]; FXR1 (IntAct) [PMID 28877994]; G3BP1 (IntAct) [PMID 28877994]; G3BP2 (IntAct) [PMID 28877994]; GAK (IntAct) [PMID 28877994]; GANAB (IntAct) [PMID 28877994]; GAPDH (IntAct) [PMID 28877994]; GDI2 (IntAct) [PMID 28877994]; GEMIN2 (IntAct) [PMID 28877994]; GEMIN4 (IntAct) [PMID 28877994]; GEMIN5 (IntAct) [PMID 28877994]; GEMIN8 (IntAct) [PMID 28877994]; GGH (IntAct) [PMID 28877994]; GIPC1 (IntAct) [PMID 28877994]; GJA1 (IntAct) [PMID 28877994]; GLDC (IntAct) [PMID 28877994]; GLG1 (IntAct) [PMID 28877994]; GLRX3 (IntAct) [PMID 28877994].
SHKBP1 interacts with GLTP (IntAct/BioGRID) [PMID 28514442, 33961781]; GNA11 (IntAct) [PMID 28877994]; GNA13 (IntAct) [PMID 28877994]; GNAI2 (IntAct) [PMID 28877994]; GNAI3 (IntAct) [PMID 28877994]; GNAQ (IntAct) [PMID 28877994]; GNAS (IntAct) [PMID 28877994]; GNB1 (IntAct) [PMID 28877994]; GNB2 (IntAct) [PMID 28877994]; GNPDA1 (IntAct) [PMID 28877994]; GPC1 (IntAct) [PMID 28877994]; GPC3 (IntAct) [PMID 28877994]; GPRC5A (IntAct) [PMID 28877994]; GPRC5C (IntAct) [PMID 28877994]; GRB2 (BioGRID/HPRD) [PMID 11152963]; GSN (IntAct) [PMID 28877994]; GTF2I (IntAct) [PMID 28877994]; GULP1 (IntAct) [PMID 28877994]; H1-2 (IntAct) [PMID 28877994]; H1-5 (IntAct) [PMID 28877994]; HADHA (IntAct) [PMID 28877994]; HADHB (IntAct) [PMID 28877994]; HCFC1 (IntAct) [PMID 28877994]; HDLBP (IntAct) [PMID 28877994]; HELZ (IntAct) [PMID 28877994].
SHKBP1 interacts with HIP1 (IntAct) [PMID 28877994]; HLA-A (IntAct) [PMID 28877994]; HNRNPA0 (IntAct) [PMID 28877994]; HNRNPA1 (IntAct) [PMID 28877994]; HNRNPA2B1 (IntAct) [PMID 28877994]; HNRNPA3 (IntAct) [PMID 28877994]; HNRNPAB (IntAct) [PMID 28877994]; HNRNPC (IntAct) [PMID 28877994]; HNRNPD (IntAct) [PMID 28877994]; HNRNPDL (IntAct) [PMID 28877994]; HNRNPF (IntAct) [PMID 28877994]; HNRNPH3 (IntAct) [PMID 28877994]; HNRNPK (IntAct) [PMID 28877994]; HNRNPL (IntAct/BioGRID) [PMID 28611215, 28877994]; HNRNPM (IntAct) [PMID 28877994]; HSD17B4 (IntAct) [PMID 28877994]; HSDL2 (IntAct) [PMID 28877994]; HSP90AA1 (IntAct/BioGRID) [PMID 28877994, 32600329]; HSP90AB1 (IntAct/BioGRID) [PMID 28877994, 32600329]; HSP90B1 (IntAct) [PMID 28877994]; HSPA1A (IntAct) [PMID 28877994]; HSPA1B (IntAct) [PMID 28877994]; HSPA5 (IntAct) [PMID 28877994]; HSPA8 (IntAct) [PMID 28877994]; HSPA9 (IntAct) [PMID 28877994].
SHKBP1 interacts with HSPBP1 (IntAct) [PMID 28877994]; HSPD1 (IntAct) [PMID 28877994]; HSPH1 (IntAct) [PMID 28877994]; HYCC1 (IntAct) [PMID 28877994]; IARS1 (IntAct) [PMID 28877994]; IDH1 (IntAct) [PMID 28877994]; IFI35 (BioGRID) [PMID 33961781]; IGF2BP1 (IntAct) [PMID 28877994]; IGF2BP2 (IntAct) [PMID 28877994]; IGF2BP3 (IntAct) [PMID 28877994]; ILF2 (IntAct) [PMID 28877994]; INF2 (BioGRID) [PMID 33961781]; INPP5A (IntAct) [PMID 28877994]; IQGAP1 (IntAct) [PMID 28877994]; ITM2B (IntAct) [PMID 28877994]; JUP (IntAct) [PMID 28877994]; KCTD3 (IntAct/BioGRID) [PMID 28514442, 28877994, 33961781]; KCTD7 (BioGRID) [PMID 33961781]; KHDRBS1 (IntAct) [PMID 28877994]; KHSRP (IntAct) [PMID 28877994]; KIF5B (IntAct) [PMID 28877994]; KIN (IntAct) [PMID 28877994]; KLHL22 (BioGRID) [PMID 33961781]; KPNA1 (IntAct) [PMID 28877994]; KPNA3 (IntAct) [PMID 28877994].
SHKBP1 interacts with KPNB1 (IntAct) [PMID 28877994]; LACTB (IntAct) [PMID 28877994]; LAD1 (IntAct) [PMID 28877994]; LAMP1 (BioGRID) [PMID 35271311]; LARP1 (IntAct) [PMID 28877994]; LASP1 (IntAct) [PMID 28877994]; LDHA (IntAct) [PMID 28877994]; LDHB (IntAct) [PMID 28877994]; LGALS8 (IntAct) [PMID 28877994]; LIMA1 (IntAct) [PMID 28877994]; LIMCH1 (IntAct) [PMID 28877994]; LMNA (IntAct) [PMID 28877994]; LMNB1 (IntAct) [PMID 28877994]; LMO7 (IntAct) [PMID 28877994]; LRPAP1 (IntAct) [PMID 28877994]; LRPPRC (IntAct) [PMID 28877994]; LRRC59 (IntAct) [PMID 28877994]; LSM11 (IntAct) [PMID 28877994]; LSM14A (IntAct) [PMID 28877994]; LUZP1 (IntAct) [PMID 28877994]; LUZP4 (BioGRID) [PMID 25662211]; LXN (IntAct/BioGRID) [PMID 32296183]; LZTS2 (BioGRID) [PMID 29395067]; MALSU1 (IntAct) [PMID 28877994]; MAP2K2 (BioGRID) [PMID 33961781].
SHKBP1 interacts with MAP4 (IntAct) [PMID 28877994]; MAP7D2 (IntAct) [PMID 28877994]; MAPK1 (IntAct) [PMID 28877994]; MAPK14 (IntAct) [PMID 28877994]; MARCKS (IntAct) [PMID 28877994]; MARCKSL1 (IntAct) [PMID 28877994]; MATR3 (IntAct) [PMID 28877994]; MCM3 (IntAct) [PMID 28877994]; MCM5 (IntAct) [PMID 28877994]; MDH1 (IntAct) [PMID 28877994]; MDH2 (IntAct) [PMID 28877994]; MED4 (IntAct) [PMID 28877994]; MEX3B (BioGRID) [PMID 29395067]; MFGE8 (IntAct) [PMID 28877994]; MICALL1 (IntAct) [PMID 28877994]; MIF (BioGRID) [PMID 35271311]; MISP (IntAct) [PMID 28877994]; MMS19 (BioGRID) [PMID 22678362]; MOCOS (IntAct) [PMID 28877994]; MOV10 (IntAct) [PMID 28877994]; MPRIP (IntAct) [PMID 28877994]; MSI2 (IntAct) [PMID 28877994]; MTURN (BioGRID) [PMID 33961781]; MTUS1 (IntAct) [PMID 28877994]; MTUS2 (IntAct) [PMID 28877994].
SHKBP1 interacts with MVP (IntAct) [PMID 28877994]; MYH9 (IntAct) [PMID 28877994]; MYL12B (IntAct) [PMID 28877994]; MYL6 (IntAct) [PMID 28877994]; MYO18A (IntAct) [PMID 28877994]; MYO1B (IntAct) [PMID 28877994]; MYO1D (IntAct) [PMID 28877994]; MYO6 (IntAct) [PMID 28877994]; MYOF (IntAct) [PMID 28877994]; NACA (IntAct) [PMID 28877994]; NAGK (IntAct) [PMID 28877994]; NAP1L1 (IntAct) [PMID 28877994]; NAPA (IntAct) [PMID 28877994]; NAPG (IntAct) [PMID 28877994]; NCBP1 (IntAct) [PMID 28877994]; NCL (IntAct) [PMID 28877994]; NDE1 (IntAct) [PMID 28877994]; NDUFS2 (IntAct) [PMID 28877994]; NECAP1 (IntAct) [PMID 28877994]; NEDD8 (IntAct/BioGRID) [PMID 21145461]; NHERF1 (BioGRID) [PMID 33961781]; NHERF2 (IntAct/BioGRID) [PMID 28877994, 33961781]; NINL (IntAct/BioGRID) [PMID 26638075]; NPM1 (IntAct) [PMID 28877994]; NR3C1 (BioGRID) [PMID 27803151].
SHKBP1 interacts with NSF (IntAct) [PMID 28877994]; NT5C (BioGRID) [PMID 33961781]; NUBP2 (BioGRID) [PMID 33961781]; NUDC (IntAct) [PMID 28877994]; NUFIP2 (IntAct) [PMID 28877994]; NUMB (IntAct) [PMID 28877994]; NWD1 (IntAct) [PMID 28877994]; OAS1 (IntAct) [PMID 28877994]; OAT (IntAct) [PMID 28877994]; OCLN (IntAct) [PMID 28877994]; OCRL (IntAct) [PMID 28877994]; OGT (IntAct) [PMID 28877994]; OLA1 (IntAct) [PMID 28877994]; OLFM2 (BioGRID) [PMID 33961781]; OSBPL8 (IntAct) [PMID 28877994]; P4HA2 (IntAct/BioGRID) [PMID 28514442]; P4HB (IntAct) [PMID 28877994]; PA2G4 (IntAct) [PMID 28877994]; PABPC1 (IntAct) [PMID 28877994]; PACSIN2 (IntAct) [PMID 28877994]; PAICS (IntAct) [PMID 28877994]; PALM (IntAct) [PMID 28877994]; PALM2AKAP2 (IntAct) [PMID 28877994]; PALM3 (IntAct) [PMID 28877994]; PALS1 (IntAct) [PMID 28877994].
SHKBP1 interacts with PATL1 (IntAct) [PMID 28877994]; PAWR (IntAct) [PMID 28877994]; PBXIP1 (IntAct) [PMID 28877994]; PCBP1 (IntAct) [PMID 28877994]; PCBP2 (IntAct) [PMID 28877994]; PCMT1 (IntAct/BioGRID) [PMID 26186194, 28514442, 33961781]; PCNA (IntAct) [PMID 28877994]; PCYT1A (IntAct) [PMID 28877994]; PDHA1 (IntAct) [PMID 28877994]; PDLIM1 (IntAct) [PMID 28877994]; PDLIM2 (IntAct) [PMID 28877994]; PDZK1 (BioGRID) [PMID 28514442, 33961781]; PDZK1P1 (IntAct) [PMID 28514442]; PGD (IntAct) [PMID 28877994]; PGK1 (IntAct) [PMID 28877994]; PHB2 (IntAct) [PMID 28877994]; PHGDH (IntAct) [PMID 28877994]; PICALM (IntAct) [PMID 28877994]; PIK3C2A (IntAct) [PMID 28877994]; PIN1 (BioGRID) [PMID 21988832]; PINK1 (BioGRID) [PMID 31300519]; PLBD1 (IntAct) [PMID 28877994]; PLEKHA4 (BioGRID) [PMID 31091453]; PLEKHA5 (BioGRID) [PMID 35952650]; PLEKHA7 (IntAct) [PMID 28877994].
SHKBP1 interacts with PLEKHG3 (IntAct) [PMID 28877994]; PLEKHG7 (BioGRID) [PMID 33961781]; PLIN3 (IntAct) [PMID 28877994]; PLS1 (IntAct) [PMID 28877994]; PLS3 (IntAct) [PMID 28877994]; PNN (IntAct) [PMID 28877994]; POLDIP2 (IntAct) [PMID 28877994]; PON2 (IntAct) [PMID 28877994]; POTEE (IntAct) [PMID 28877994]; PPA1 (IntAct) [PMID 28877994]; PPL (IntAct) [PMID 28877994]; PPME1 (IntAct) [PMID 28877994]; PPP1CA (IntAct/BioGRID) [PMID 28877994, 29669786]; PPP1CB (IntAct) [PMID 28877994]; PPP1R12A (IntAct) [PMID 28877994]; PPP1R9B (IntAct) [PMID 28877994]; PPP2CB (IntAct) [PMID 28877994]; PPP2R1A (IntAct) [PMID 28877994]; PPP4R1L (BioGRID) [PMID 33961781]; PRKACA (IntAct) [PMID 28877994]; PRKAG1 (IntAct) [PMID 28877994]; PRMT1 (IntAct) [PMID 28877994]; PRMT5 (IntAct) [PMID 28877994]; PROCR (IntAct) [PMID 28877994]; PRPF3 (IntAct/BioGRID) [PMID 32296183].
SHKBP1 interacts with PRPSAP2 (IntAct) [PMID 28877994]; PRSS8 (IntAct) [PMID 28877994]; PSMC5 (IntAct) [PMID 28877994]; PSMC6 (IntAct) [PMID 28877994]; PSMD11 (IntAct) [PMID 28877994]; PSMD13 (IntAct) [PMID 28877994]; PSMD6 (IntAct) [PMID 28877994]; PSMD7 (IntAct) [PMID 28877994]; PTBP1 (IntAct) [PMID 28877994]; PTPN3 (IntAct/BioGRID) [PMID 27432908, 27880917, 28330616, 28675297]; PTPN4 (IntAct/BioGRID) [PMID 27880917]; PUDP (BioGRID) [PMID 33961781]; PURA (IntAct) [PMID 28877994]; QARS1 (IntAct) [PMID 28877994]; QPRT (IntAct) [PMID 28877994]; RAC1 (BioGRID) [PMID 31871319]; RAC2 (BioGRID) [PMID 31871319]; RAE1 (IntAct) [PMID 28877994]; RAI14 (IntAct) [PMID 28877994]; RALBP1 (IntAct) [PMID 28877994]; RALY (IntAct) [PMID 28877994]; RARS1 (IntAct) [PMID 28877994]; RBBP5 (IntAct) [PMID 28877994]; RBM4 (IntAct) [PMID 28877994]; RBX1 (BioGRID) [PMID 33961781].
SHKBP1 interacts with RCN1 (IntAct) [PMID 28877994]; RDX (IntAct) [PMID 28877994]; REPS1 (IntAct) [PMID 28877994]; RFC4 (IntAct) [PMID 28877994]; RHOJ (BioGRID) [PMID 31871319]; RNH1 (IntAct) [PMID 28877994]; RP2 (IntAct) [PMID 28877994]; RPL4 (IntAct) [PMID 28877994]; RPL5 (IntAct) [PMID 28877994]; RPL6 (IntAct) [PMID 28877994]; RPLP0 (IntAct) [PMID 28877994]; RPN1 (IntAct) [PMID 28877994]; RPRD1B (IntAct) [PMID 28877994]; RPSA (IntAct) [PMID 28877994]; RRBP1 (IntAct) [PMID 28877994]; RSPRY1 (IntAct) [PMID 28877994]; RTF2 (IntAct) [PMID 28877994]; RYBP (IntAct/BioGRID) [PMID 34316702]; SAFB (IntAct) [PMID 28877994]; SCRIB (BioGRID) [PMID 33961781]; SDC4 (IntAct) [PMID 28877994]; SEC13 (IntAct) [PMID 28877994]; SEC23A (IntAct) [PMID 28877994]; SEC23B (IntAct) [PMID 28877994]; SEC24C (IntAct) [PMID 28877994].
SHKBP1 interacts with SEH1L (IntAct) [PMID 28877994]; SEMA7A (IntAct) [PMID 28877994]; SEPHS1 (IntAct) [PMID 28877994]; SEPTIN2 (IntAct) [PMID 28877994]; SEPTIN7 (IntAct) [PMID 28877994]; SERPINB1 (IntAct) [PMID 28877994]; SERPINH1 (IntAct) [PMID 28877994]; SET (IntAct) [PMID 28877994]; SETD1A (IntAct) [PMID 28877994]; SF1 (IntAct) [PMID 28877994]; SFN (IntAct) [PMID 36931259]; SFPQ (IntAct) [PMID 28877994]; SGF29 (IntAct) [PMID 28877994]; SGTA (IntAct) [PMID 28877994]; SH3GL1 (IntAct) [PMID 28877994]; SH3KBP1 (IntAct/BioGRID/HPRD) [PMID 11152963, 19531213, 21830225, 28877994]; SIPA1L3 (IntAct) [PMID 28877994]; SLBP (IntAct) [PMID 28877994]; SLC2A1 (IntAct) [PMID 28877994]; SLC2A3 (IntAct) [PMID 28877994]; SLC3A2 (IntAct) [PMID 28877994]; SMN1 (IntAct) [PMID 28877994]; SMN2 (IntAct) [PMID 28877994]; SMPDL3B (IntAct) [PMID 28877994]; SMTN (IntAct) [PMID 28877994].
SHKBP1 interacts with SNRNP70 (IntAct) [PMID 28877994]; SNW1 (IntAct) [PMID 28877994]; SNX27 (BioGRID) [PMID 34315543, 35271311]; SNX9 (IntAct) [PMID 28877994]; SOHLH1 (BioGRID) [PMID 33961781]; SORBS1 (IntAct) [PMID 28877994]; SORBS2 (IntAct) [PMID 28877994]; SORBS3 (IntAct) [PMID 28877994]; SORD (IntAct) [PMID 28877994]; SPECC1 (IntAct) [PMID 28877994]; SPECC1L (IntAct) [PMID 28877994]; SPINT1 (IntAct) [PMID 28877994]; SPTAN1 (IntAct) [PMID 28877994]; SPTBN1 (IntAct) [PMID 28877994]; SQSTM1 (IntAct) [PMID 28877994]; SRC (IntAct) [PMID 28877994]; SRRM2 (IntAct) [PMID 28877994]; SRRT (IntAct) [PMID 28877994]; SSB (IntAct) [PMID 28877994]; SSR1 (IntAct) [PMID 28877994]; STARD10 (IntAct) [PMID 28877994]; STOML2 (IntAct) [PMID 28877994]; STON2 (IntAct) [PMID 28877994]; STRAP (IntAct) [PMID 28877994]; STUB1 (IntAct) [PMID 28877994].
SHKBP1 interacts with STX3 (IntAct) [PMID 28877994]; SUGP1 (IntAct) [PMID 28877994]; SUGT1 (IntAct) [PMID 28877994]; SULT1C4 (BioGRID) [PMID 33961781]; SYNCRIP (IntAct) [PMID 28877994]; SYNE3 (BioGRID) [PMID 34079125]; SYNJ1 (IntAct) [PMID 28877994]; SYNPO (IntAct) [PMID 28877994]; TALDO1 (IntAct) [PMID 28877994]; TARDBP (IntAct) [PMID 28877994]; TBC1D2 (IntAct) [PMID 28877994]; TBC1D4 (IntAct) [PMID 28877994]; TBL1XR1 (IntAct) [PMID 28877994]; TBL2 (IntAct) [PMID 28877994]; TCEA1 (IntAct) [PMID 28877994]; TCOF1 (IntAct) [PMID 28877994]; TENT5A (IntAct/BioGRID) [PMID 28514442, 33961781]; TFG (IntAct) [PMID 28877994]; TFRC (IntAct) [PMID 28877994]; THG1L (IntAct) [PMID 28877994]; THOC6 (IntAct) [PMID 28877994]; TIMM50 (IntAct) [PMID 28877994]; TJP1 (IntAct) [PMID 28877994]; TJP2 (IntAct) [PMID 28877994]; TJP3 (IntAct) [PMID 28877994].
SHKBP1 interacts with TMEM43 (IntAct) [PMID 28877994]; TMOD1 (IntAct) [PMID 28877994]; TMOD3 (IntAct) [PMID 28877994]; TMPO (IntAct) [PMID 28877994]; TNFAIP3 (IntAct/BioGRID) [PMID 28514442, 33961781]; TNKS1BP1 (IntAct) [PMID 28877994]; TNRC6A (IntAct) [PMID 28877994]; TNRC6B (IntAct) [PMID 28877994]; TOM1 (IntAct) [PMID 28877994]; TOMM40 (IntAct) [PMID 28877994]; TPM1 (IntAct) [PMID 28877994]; TRIM25 (BioGRID) [PMID 29117863]; TRIM28 (IntAct) [PMID 28877994]; TRIOBP (IntAct) [PMID 28877994]; TUBA1B (IntAct) [PMID 28877994]; TUFM (IntAct) [PMID 28877994]; TWF1 (IntAct) [PMID 28877994]; TWF2 (IntAct) [PMID 28877994]; UACA (IntAct) [PMID 28877994]; UBB (IntAct) [PMID 28877994]; UBE2M (IntAct/BioGRID) [PMID 28514442, 33961781]; UBXN1 (IntAct/BioGRID) [PMID 26186194, 28877994, 33961781]; UNC45A (IntAct) [PMID 28877994]; USP5 (IntAct) [PMID 28877994]; USP7 (IntAct) [PMID 28877994].
SHKBP1 interacts with VCL (IntAct) [PMID 28877994]; VCP (IntAct) [PMID 28877994]; VIL1 (IntAct) [PMID 28877994]; VPS26A (IntAct) [PMID 28877994]; VPS35 (BioGRID) [PMID 35271311]; VPS37B (IntAct) [PMID 28877994]; VTA1 (IntAct) [PMID 28877994]; WDR1 (IntAct) [PMID 28877994]; WDR18 (IntAct) [PMID 28877994]; WDR5 (IntAct) [PMID 28877994]; WDR77 (IntAct) [PMID 28877994]; WDR82 (IntAct) [PMID 28877994]; WDR83 (IntAct/BioGRID) [PMID 26186194, 28514442, 33961781]; WEE2-AS1 (BioGRID) [PMID 36123327]; XPO1 (BioGRID) [PMID 26673895]; XRCC1 (IntAct) [PMID 28877994]; XRCC5 (IntAct) [PMID 28877994]; XRCC6 (IntAct) [PMID 28877994]; XRN1 (IntAct) [PMID 28877994]; XRN2 (IntAct) [PMID 28877994]; YAP1 (IntAct) [PMID 28877994]; YBX1 (IntAct) [PMID 28877994]; YES1 (IntAct) [PMID 28877994]; YWHAB (IntAct/BioGRID) [PMID 24255178, 35271311]; YWHAE (IntAct) [PMID 28877994, 36931259].
SHKBP1 interacts with YWHAG (IntAct/BioGRID/HPRD) [PMID 15324660, 28514442, 33961781, 35271311, 36931259]; YWHAH (IntAct/BioGRID) [PMID 28514442, 33961781, 36931259]; ZBED1 (IntAct) [PMID 28877994]; ZCCHC3 (IntAct) [PMID 28877994]; ZNF703 (IntAct) [PMID 28877994]; ZNRD2 (BioGRID) [PMID 33961781].